Supplemental somatosensory area, layer 6b
Mus musculus, Enrichr library Allen Brain Atlas

Set type: genes expressed above or below the brain average in a brain structure
Resource: http://www.brain-map.org/

Up-regulated or higher (301):
Erap1 Npepl1 Ptger2 Smg7 Acvrl1 Zfp366 Gmpr2 Zfp637 Rasgrp2 B3gnt2 Suclg2 Rps6ka5 Nt5c Mcm7 Tmub2 Rnf151 Pde7b Slc25a44 Gprc5a Exosc2 Slc9a4 Cep55 Syt12 Inppl1 Hnmt
Cwc22 ZNF91 Ppwd1 Wars2 Gpr21 Brd7 Rxfp1 Ide Casp7 Chmp6 Sh3bp1 Ess2 ZNF777 Ocrl Abca3 Srr Taf11 Ofd1 KIAA0355 Kcnk2 Samd4b Chst4 Ppt1 Tle4 E2f4
Ptpru Lrp3 Slitrk5 Nexn Wnt10a Etfa Apbb1 Slc12a1 Myl4 Inhbc Dct C10ORF90 Hoxc11 Pgap1 Mertk Ptgs1 Sel1l Zswim6 Tmem160 Lpar3 C11ORF97 Esrp1 Hrh4 OR7C1 Gipr
Adam10 Tbck Gcnt2 Rnf130 Cplx3 Fgr LOC100129361 Frat1 Med10 Myof Tbcd Fbxo45 Gas2l3 St14 Ankrd26 Muc20 Maco1 Slc37a1 Rfc2 Ier3 Arhgef18 Clic5 Disc1 Setd4 Paics
Cdc34 Irx6 Kptn Lpcat3 Hsd11b2 Trpc4ap Pik3r5 Col24a1 Elk3 Opn4 Slc5a1 Grpr Alkbh8 Cchcr1 Zfp830 Ubl5 Ifnk Prokr1 Zfp281 Cuzd1 Ambra1 ADSS Rarb Eif2b4 Kctd10
Macrod2 Gng2 Rufy4 Nudcd3 Lag3 Nr1i3 TAS2R14 Pir Ssrp1 Plod2 Srbd1 Pdgfa Bop1 Enpp6 Phyh Tpd52 Runx1 Taf6 Ndufc2 Slc30a7 Slc1a2 Gprin3 Pop4 Yju2 Tmbim4
Ccn2 Haus6 Wdr46 Aph1b Rad18 Igsf21 L3mbtl3 Larp1 Prkci Atoh8 Hs3st2 Rasd2 D130043K22Rik C17ORF49 Rassf2 Lnx1 Samd7 C16ORF92 ZNF395 Scyl1 Rhbdl2 Akap6 Tapbp Abhd16a Hoxc6
Slc15a4 Oprk1 Pkd1l1 Ppp6c Alg6 Cacna1b Dnttip2 Serpina9 Cyld Serpini2 MORC2 Pdia5 Lcorl Septin7 Ash1l Reep3 Tsga13 Tmpo Cav2 Igsf6 Gnb4 C12ORF71 Pkdrej Mical1 Lsm14b
Spire1 Ager Mixl1 Polr3h P4ha3 Insig2 Gtf3c1 Tmem11 B3gat2 Txndc15 Golga7 Gpr35 Sh3gl3 Tmem9 Nanos2 Rom1 Prkar2b Dab2ip Ndfip2 Clspn Ssr3 Pax4 Afg1l Afap1l1 Mmadhc
Gpd2 Mindy1 Slc10a7 Samd15 Nudt14 Il12rb2 Rell1 Megf8 KIAA1462 P4ha1 Timm8b Slc30a4 Polr1d Dus4l Usp10 Pglyrp3 Lypd6b Znhit2 Gimap8 Mpdu1 Foxo3 Arhgap25 Gtsf1 Ppp1ca Slc10a2
Akirin1 Fgd2 Tpbg E2f7 Rad54l Fam120a Aldh1b1 Lxn Pde6d Or2b11 Ppp1r9b Gnao1 Plaur Zc3h14 Leng9 Thbs4 Rusc2 Thoc3 Pcdha3 Bmal2 Fancg Cnpy4 Serinc2 Tbrg1 Poll
Fdft1 Scn11a Grip2 Coch Kat14 Ythdc1 Mrps33 Crk Meaf6 Ypel3 Adam32 Gng10 Crygs Sbsn Cacnb4 Tmem247 Ppp1r15b Pabpc5 Cdc14b Prpf39 Ndst1 Entpd5 Iho1 Popdc3 Mbtd1
Ralb

Down-regulated or lower (300):
Adcy7, Adcyap1, Adgre5, Adh7, Ahcy, Aldh1a2, Aldh9a1, Ampd3, Amy2b, Angptl4, Ankmy2, Apool, Aqp7, Arhgef26, Arrdc1, Art4, Asb1, Asf1a, Atic, Atpsckmt, Axin1, Baiap2l1, Bcs1l, Bicc1, Brf2,
Brix1, Btd, C14ORF37, C16ORF62, C17ORF80, C17ORF98, C19ORF38, C1galt1, C1ql2, C20ORF141, C3ORF52, C6ORF120, Cacybp, Calhm4, Caprin2, Cd200r1, Cd320, Cdc20, Cdh22, Cdh23, Cdhr2, Cdkl1, Cela1, Cenpn, Chad,
Chaf1a, Chpt1, Chtf18, Ckap2l, Cldn12, Cma1, Cmklr2, Cmpk2, Cmtm8, Cryba2, Csk, Scp2, Ctf1, Ctss, Cyb561d2, Cyp51, Dera, Dhrs7c, Dlk1, Dok7, Dph2, Dppa4, Eddm3b, Efemp2, Eif4a3,
Elovl3, Endog, Enox2, Epo, Eras, Esco2, F2, Fabp12, FAM127A, Fam89b, Fars2, Fbn1, Fbxo28, Fbxw10, Fchsd1, Fermt3, Fgd1, Fgd6, Fign, Fkbp11, Fkbp9, Fsip2, Ftcd, Fuz, G3bp1,
Gabrp, Gfral, Gjb6, Gnrhr, Golph3l, Gpc4, Gpc6, Gpn3, Grhl2, Grhpr, Grm6, Gtpbp10, Gulp1, Gzmk, Hadh, Hars2, Haus1, Hdc, Hepacam2, Hmga1, Htr2c, Hus1, Hyal1, Il13ra1, Il17rc,
Il1r2, Il4, Impg2, Insl5, Ints4, Iqcf1, Irs2, Itgb3bp, Itih5, Jarid2, Kcne3, Kcne4, Kcnq1, KIAA0040, KIAA1217, Kif2c, Kirrel2, Klhl34, Kprp, Krcc1, Krt81, Krtcap3, Kyat1, Lct, Letmd1,
Lhx5, Loxl4, Lrig1, Lrp2bp, Lztfl1, Map7d3, Masp2, Mc3r, Mcc, Mcm8, Mep1b, Mex3d, Mfng, Mfsd2a, Mfsd6l, Mgmt, Mill2, Mmp13, Mmp3, Mogat2, Mrpl32, Mtm1, Mtss1, Mycbpap, Myh13,
N4bp2, Naa30, NAT6, Ndufaf1, Neu2, Nkiras2, Noxo1, Nt5c3, Nudcd2, Nudt4, Nup58, Or6s1, Ostc, P2ry10, Pah, Pakap, Palb2, Pank2, Pappa2, Pcbd1, Pdik1l, Pex3, Pgghg, Pglyrp1, Phox2a,
Pla2g4a, Plaat1, Pnma3, Pou4f1, Ppef2, Ppp4c, Prdm14, Prrx2, Pwwp3a, Rarres2, Rasip1, Rbm27, Reps1, Rfx3, Rhoc, Rit2, Rnf128, Rnf216, Rps17, Rptn, RSPH3, S100a3, Sass6, Scamp4, Scarb1,
Scfd1, Scrn2, Wbp4, Sfr1, Shd, Slc11a2, Slc12a3, Slc13a3, Slc15a3, Slc22a13, Slc28a2, Slc2a4, Slc35a3, Slc35e1, Slc38a4, Slc5a9, Slc9a8, Smc5, Smpd2, Snx4, Sparc, Spint2, Spmap2l, Srebf1, Stat1,
Stat3, Styxl1, Suv39h2, Syap1, Tars1, Tas1r3, Tcaf2, Tcf15, Tcf7l1, Tchp, Tcl1, Tex101, Thumpd1, Tinagl1, Tmco1, Tmem106a, Tmem106c, Tmem184b, Tmem80, Tmem8b, Tmtc4, Tmx1, Tnip3, Tom1, Tpcn2,
Trim31, Trim68, Trim9, Trmu, Tspan4, Tspan8, Tsr2, Tst, Ttpa, Tyr, Unc13c, Utf1, Uts2, Vwa5a, Wdr31, Whamm, Yod1, Zbtb49, Zfhx4, Zfp182, Zfp276, Zic5, ZNF205, ZNF778, Zswim5
